Set: PMC10887283__F2
Species: Homo sapiens
Database: Harmonizome dataset PFOCR Pathway Figure Associations 2024
Description: Therapeutic potential of anti-IL-1 agents in hidradenitis suppurativa (Pathway Figure Optical Character Recognition, )
Study: PMC10887283
Link: https://pfocr.wikipathways.org/figures/PMC10887283__F2.html
Set type: pathway
Association: protein-pathway associations extracted from figures in published literature
Measurement: association by literature curation

Genes (15):
CCL20, CD80, CD83, CXCL1, CXCL2, CXCL8, IL1A, IL1B, IL1R1, IL36A, IL36B, IRAK1, IRAK2, IRAK4, MYD88
